microRNA: rno-miR-203b-5p
Species: Rattus norvegicus
Database: miRDB v6.0
Method: targets predicted by MirTarget, scored from 50 to 100; a score above 80 is most likely real

Predicted targets, score 80 to 90 (26):
Akirin1, Tasl, Ddb1, Ube2v1, Sh3gl1, Il10rb, Sec63, Kdm2b, Dchs1, Cnr1, Sftpb, Tmprss3, Cox6a1, Mims2, Atp6v1h, Cacnb2, Snx33, Pm20d2, Bace1, Vezf1, Calhm2, Icos, Ppp4r3a, Nfkbia, Trmt10b,
Slc25a16

Predicted targets, score 90 to 100 (3):
Man1a2, Cdk17, Plk3

Transcript models since retired from RefSeq, score 80 or more (1):
NM_001108757
